# NAD+-protein-arginine ADP-ribosyltransferase activity

Organism: Bos taurus
Source: Gene Ontology annotations
Aspect: molecular function
Evidence codes: IEA electronic annotation

Catalysis of the reaction: L-arginyl-[protein] + NAD+ = H+ + (ADP-D-ribosyl)-L-arginyl-[protein] + nicotinamide.

Genes annotated directly: enables, IEA (8):
A0A3Q1MZC4 ART1 ART3 E1BAP6 E1BI74 LOC112441637 LOC618664 SMCO3

Identifier: GO:0106274
Synonyms: NAD(+):L-arginine ADP-D-ribosyltransferase activity; NAD(P)(+)--arginine ADP-ribosyltransferase activity; NAD(P)+:L-arginine ADP-D-ribosyltransferase activity; peptidyl-arginine ADP-ribosylation activity; protein-arginine ADP-ribosyltransferase activity
Parent terms: is a NAD+-protein mono-ADP-ribosyltransferase activity
